AMPICILLIN (ANHYDROUS)
Homo sapiens, DGIdb

Targets (11):
- APEX1 (apurinic/apyrimidinic endodeoxyribonuclease 1): DTC
- CP (ceruloplasmin): NCI
- GLS (glutaminase): DTC
- HLA-A (major histocompatibility complex, class I, A): PharmGKB
- HMGB1 (high mobility group box 1): NCI
- NR1I2 (nuclear receptor subfamily 1 group I member 2): PharmGKB
- POLH (DNA polymerase eta): DTC
- POLI (DNA polymerase iota): DTC
- POLK (DNA polymerase kappa): DTC
- RECQL (RecQ like helicase): DTC
- TEK (TEK receptor tyrosine kinase): DTC
